microRNA set: Golgb1
Species: Mus musculus
Database: miEAA, miRTarBase mature

microRNAs (1):
- mmu-miR-223-3p
